VIIB, right, paravermis
Homo sapiens, Harmonizome dataset Allen Brain Atlas Adult Human Brain Tissue Gene Expression Profiles

Set type: tissue
Association: gene-tissue associations by differential expression of gene across tissues
Measurement: gene expression by microarray

High expression (1640):
TATDN2, LALBA, CCDC97, DGCR5, MSGN1, PRRT4, PRR15L, FPR2, CEP250, BCORL1, STAG3L1, KIFC1, TMCO2, PRSS33, TMEM51, CYP1A2, ISM2, TRIM68, PTF1A, TLX3, ATN1, ARMS2, KLHL29, CXCR2P1, ADAMTS2,
SULT1A3, ODF4, MTCL2, PRKRIP1, CATSPERG, ZNF841, NRTN, PIP5KL1, TRIM74, SPAM1, SH2D6, RNF207, TNFSF9, AARD, GGT1, TMEM63C, ZNF574, SCX, CHRNA10, DGAT1, TRABD, DEFB115, HAUS5, PKD1, DPEP1,
TMEM253, RPL32P3, PKD1P1, SMARCC2, KIRREL3-AS3, C4BPA, DEGS2, SPRR3, SCGB2B2, MGA, NDUFB11, BCL7A, CHST4, ASMTL-AS1, SSTR5, EXOSC10, ZNF322P1, DAND5, S100P, CHD8, PIP5K1C, YIPF2, SLC26A1, ZNF324, MIDEAS,
POLQ, HSD3B7, MST1R, LOC100129478, ANP32A-IT1, ATAD3A, LOC100129138, MYH14, IRF2BP1, CAMP, PRR11, KRTAP6-2, TCL1A, KRTAP5-11, LENG8, IGLL1, NCK2, USP21, LBX2-AS1, LRTM3, ZNF700, MED25, FANCG, TLR9, OMP,
MOSMO, ITPRIPL1, SYNGR1, MACROD1, LCE2C, TBC1D2B, TREX2, KRT33B, ACSM2B, SPDYE2B, CERS5, CEACAM19, TMPRSS7, PDE9A, STAC3, KDM4D, LGALS4, NRIP2, TMEM229B, TRAK1, ZP2, WDR97, CAMK2N2, OR9Q1, ZNF862,
FGFRL1, OPN1LW, MAST1, MZF1, JARID2, TNK2, GBGT1, DBP, SEPTIN12, TSPAN4, SLC22A14, TMEM102, ASPSCR1, PCDHGC4, TSC2, MGAT1, LRIT2, SPPL2B, SFXN2, DYNAP, KRTAP10-1, PTCH2, RPL3L, C4BPB, MAPK7,
TAB1, TPTE2P1, SPTBN4, RPS6KA4, ANKRD13B, CRTC2, MTNR1A, IBA57, FAM167B, PRSS2, TCF23, MAMDC4, NHERF1, DISP2, TMEM94, POU2F3, ITGA2B, SLC44A3, ZNF177, COL27A1, PRAC1, ZNF784, FUT1, INHA, CHST5,
OR8H3, KRTAP10-3, CXCR5, CELSR3, OR51G2, TMEM105, TEPSIN, PRM1, PLVAP, RPS15A, ZSCAN10, CDH22, PRR3, FANCC, OR5H1, CALML6, SPRR4, NACA, KIAA0087, SZT2, NSUN5, KLHL26, FOXH1, TTTY6B, NCR3,
LRRC45, F2R, SYCE2, UPK3B, LCE2A, ZNF468, AMER3, WFIKKN1, TBC1D3P5, LOC441528, RNF31, LOC100128239, UNC45A, TSPAN11, LOC643085, SEMA6C, SOCS1, VTN, RNF212, LCN8, CMTM7, GLIS1, ATG4A, TTTY4B, CTRL,
SSU72L6, SLC36A1, LAX1, HDAC10, RASGEF1C, FAM238B, TPRN, XKR7, SLC37A4, MDGA1, LINC00619, SPRY3, EHMT1, TSKS, RHOT2, MAN2C1, ZNF263, SCNN1D, SRGAP2, LCE2D, ZNF789, NMUR1, CLUHP3, NRG2, WHR1,
HYI, SPDYE3, CECR2, OCLM, CACNA1A, HNRNPA1P35, ZNF354C, FAM131B, ZCCHC3, NR6A1, SHF, SPINK6, SYTL1, EIF3L, MAP3K3, RHBDL1, C10orf62, FBXO27, CD209, NPEPL1, RAX2, COL11A2, CROCC, PGK2, NSUN5P2,
GIGYF1, LY6S-AS1, WHAMM, LGR6, MIR1-1HG, SPATA7, NPIPB15, ADRM1, SLC4A1, SRRM3, LZTS3, CCR9, QSOX2, MBD6, IKBKG, NKX2-6, SLC49A3, DTX3, PKMYT1, NME3, ARID3A, LOC100130987, KHNYN, CHAMP1, MAGIX,
CHTF18, CARD17P, HNRNPUL1, DLST, SF3A2, GPSM1, UCP3, DNAJB12, FAM53B, ATRIP, SLCO6A1, PANX2, CABIN1, CDK5RAP3, CBFA2T3, VPS37A, NPDC1, ITGB1BP2, ZNF576, MMP9, ATXN7L2, STK26, KIF18B, FAT2, GEMIN7,
IGDCC3, LIN37, ZNF689, ANKLE1, ZNF335, GIPC3, LOC100288798, ZNF398, LY6G6C, LINC00482, NPIPA3, ILDR1, RAD9A, ANO8, MAPKBP1, CCDC142, IGFALS, CREBBP, AMH, LMNB1, FLJ33534, MATCAP1, ESPN, E4F1, ADORA2A-AS1,
EMC9, ADAT3, SPTB, MFSD2B, CARD16, IMPG1, LRRC37A4P, TMEM145, SH2B2, SLC41A1, GRIN2C, TAF15, NFKB1, SUPT6H, CATSPERQ, CES2, CRIP3, LOC730153, PAGE1, PLEKHM1, DUBR, EYA3, PCDHB1, CCDC166, TMEM266,
DPM3, ZNF611, SFTPA1, POM121L1P, C3orf18, SLC17A9, TSPO2, KNG1, ZBTB7C, C1orf74, LOC100129831, CELA1, SOCS7, PGF, LOC100129917, LOC391322, FOXN1, MYEOV, RHPN2P1, GAL3ST3, PTPRCAP, IQSEC3, C11orf86, SPEM2, LRRC30,
MAB21L4, WDR18, CACNA1B, OSGEP, DPRX, CMTM8, LOC151174, NPIPB8, TSGA13, MSRA, UPF1, NUP85, NPIPB5, ALDOC, PRR35, AMHR2, ITFG2, KLHL18, KRT8, OR1I1, HNRNPU, CNNM3, C8orf58, FLJ21408, JPH2,
GJA5, SLC2A8, MORC2-AS1, SNRNP70, U2AF2, CNKSR1, APBA3, GYS1, ATXN2L, MVB12A, RPL8, HPDL, TTLL13, MAML3, TYSND1, ABHD17AP3, CMTM2, ZNF581, CCDC120, TSEN54, PRSS22, ANKZF1, DND1P2, PABPN1, ZNF395,
DNASE1L2, PRSS3P2, TNRC18, EGFL8, SNAPC4, OTUD7A, ZDHHC11, POLR1HASP, ACAP3, CDHR2, THAP3, ZNF446, MOGS, CEP76, BRICD5, RBM10, AKT2, AP2A2, CELA3A, STRC, C20orf204, RPL13AP5, HECTD4, SPRED3, RPL13P5,
LINC02877, RPL13AP6, GRM4, SLC52A2, CARMIL3, ACAP1, ATAD3B, TMEM150B, KLK3, ABI3, OR13J1, PYGB, CDON, ZBTB46, ZNF256, ACKR2, H2AC4, OBSCN, MTA1, P2RY8, KCTD14, NR2E3, EN2, CAMSAP3, SLC2A14,
PTX3, SPDYE1, CEP83-DT, ZNF416, ARVCF, EPPK1, GHRLOS, GABRP, HEXD, FGD1, GGT2P, VNN2, CENPT, IFNA16, BAHCC1, TOP3A, SULT1A2, NPRL3, NME6, GRB7, ALDH1A3, CDH15, PRECSIT, TMEM86B, PPP6R2,
MCM5, PPFIA4, SYCN, CYP2C18, HS3ST3B1, ZNF526, PDXDC2P, PLK1, SEBOX, ELL, IRF1, TNMD, LOC338667, PLCXD1, GLYCTK, WFDC1, CDAN1, STK11IP, ATP6V0A2, CCDC154, TRPV1, GRXCR2, CLK3, UBE2I, OOEP,
LINC00304, SARM1, KRABD3, GFRA3, SPECC1L, DDX39A, MC1R, LOC79999, AARS2, TTC16, KCNV2, PLEKHG6, LRWD1, IGSF9B, KLC2, GPR173, LRRC75B, TBC1D22B, BHLHA15, FAM131C, ZNF702P, LINGO4, KRT39, LINC02076, WRNIP1,
CCDC57, CAPN10, TLE2, UTS2R, SNAI2, AXIN1, CTRC, DCXR, IFITM10, MAU2, FBXW10B, OR5C1, TOR2A, VESTAR, DAB2IP, SLC7A5P2, ZNF653, LY6G5B, KIAA1614, TONSL, H1-0, MIB2, HNRNPA0, DELE1, CA1,
LOC100287728, EIF3LP3, CLCN7, GUSB, NT5C1A, DGCR8, ACY1, PRR16, LGALS13, CARD19, LINC00265, WNK2, MCM3AP-AS1, BAK1, NPIPA5, KRT31, RPH3AL, RARS2, COL8A2, ZNF696, ELAVL3, ZC3H4, RPL29, GDPD5, EEF2K,
KRTAP5-3, HNF4A, CDH24, AKR7A2P1, USP27X, DHDDS, FAM226A, ZNF544, FLCN, PHETA1, LOC440311, GPR15, PRR12, TLCD3B, ZNF500, EEF2, CHRNE, CD3E, C16orf90, RABL6, SUN5, ZNF557, REEP2, NLRX1, PRLH,
PORCN, PIAS4, PVRIG, RIN1, PRAG1, SLC1A6, HPX-2, SPNS1, SAMD10, RASSF7, ITPKC, RPRD2, CYAT1, CYB561D1, STK10, ATP2A3, FANCD2, MGRN1, DEFB1, GRAMD1A, SELENOO, MACO1, ALS2CL, GRM6, CLDN9,
ZNF300P1, IDUA, LINC00029, BTBD17, LOC155060, ZSWIM9, HSD11B2, IRF6, WFDC10A, PDCD11, PSMB11, SLC9A8, SLC5A5, ADAM12, ZNF620, CLK2P1, ZNF534, OVCA2, RPL36, P2RY11, EML3, PROCA1, CCDC88B, NYNRIN, PRSS50,
SLC38A10, GGT6, USP22, CDK9, SORBS3, PAX2, OR6T1, HID1, ZNF333, LHX1, IQCN, OBSL1, ZNF768, DOK7, PDIA2, PLA2G15, MCF2L, P3H3, KCNJ15, UNK, PMS2P9, RPRD1B, ANKRD53, NOXO1, LYN,
DLL4, SLC46A2, MAP3K12, CAPN8, DPF3, ZNF16, VARS2, C1orf35, ATPAF2, CYP4B1, AMELY, TTTY15, HMCN2, GAK, KRTAP5-7, CGAS, KCNC1, REPIN1, FRMD8, GPRC5C, POLD1, NR2C2AP, DCUN1D5, SIRAL2, MAP3K6,
WDR90, FAM193A, BGLAP, NLRC3, PAX5, DEPDC1B, KRT4, ZNF609, ZNF444, OR2V2, TUBGCP6, CAPN5, ZNF668, LOC727916, TNFRSF25, TULP3, DCLRE1B, NOXA1, TRAF2, SLC22A31, SUV39H2, LINC00324, JMJD7-PLA2G4B, ABCC8, FAM222A-AS1,
SLC6A7, LINC01556, PAG1, MAVS, SMCP, EPHA1, NKAIN1, ERICH1, CEL, ABLIM1, TPCN1, KLK8, PRKCZ, TRIM42, HOXC11, COLEC11, STX5, ATP6V0E2, SERPINF2, RPS4Y2, SPMIP3, MOGAT3, SPON2, SLC22A20P, KCNK9,
INE1, BRF1, ZBTB7A, ZNF773, SNRNP35, FOXO3, EZH1, SAMD14, PLCH2, GRAMD1B, KLF13, GFOD2, PPAN-P2RY11, BAHD1, LCE1F, TBC1D16, BARX1, OR8H2, SLC52A1, NRDE2, TELO2, CDYL2, LOC100288367, RNASEH2A, TPT1-AS1,
CDKN2A, KRTAP21-1, FARP2, TAS2R46, CATSPER2, UBALD1, GSTA1, COX19, PIGG, LOC645937, PLPP7, CUTALP, HOGA1, WASH2P, TSC1, URGCP, NSD1, ZC3H18, CSDC2, C16orf86, RNPEPL1, MICAL1, PPIEL, RPL29P2, LIN52,
SYNGR4, TNFRSF18, TRMT2A, CIZ1, R3HDML, SPACA6, IPO9, PSPN, UBXN1, INTS15, SFI1, IGLON5, ACTL9, TSLIG3B, SHANK3, KDM8, KLC4, ZFTA, MOSPD3, DEDD2, ROR1, BCL9L, PURB, ATG2A, TARBP2,
LMF2, NPFFR1, MLXIP, MROH6, EEF1DP3, SLC27A3, SPINT3, CIB3, EIF3G, TUBB4A, TRIM46, SKOR1, SCNN1B, FLJ20712, USP27X-DT, LOC100134173, TENT5B, PNPLA2, PRSS1, NR1D1, SCMH1, NPFF, CCDC185, OR5A2, XKR6,
PHOSPHO2, NDST2, CCL27, SLC26A10P, ZNF524, VLDLR-AS1, PCDHGB7, TRIM39, P4HA3, TPM4, ZNF703, NTF3, SMTN, HEATR4, CBY3, ITIH4, KCNK12, KDM5C, ZNF525, PRSS8, GON4L, DCAF15, P2RY4, ZSWIM3, FUT6,
MAB21L3, IPO13, JUP, VHLL, FGFR1, YPEL4, ZNF586, TLCD3A, GGT7, TOB2P1, TMEM89, DHX30, KCTD11, ZNF550, LARP1BP1, ABL2, EDC3, MYO1H, SDF4, NAALADL1, PDK2, OR4F3, APC2, GLYATL1P4, APBB3,
KLHL30, FAM222B, COLGALT1, KRTAP3-1, PHRF1, IFNA4, DCHS1, SGCA, ZIC5, ABHD14B, SMYD4, MTSS1, ZNF692, MAN2A2, TTTY14, MUC5AC, ARID3C, CCDC22, LRRC26, KRTAP19-1, STARD10, ADCK5, NUP188, H3C6, GFRA4,
SHARPIN, DNAJC4, IFRD2, CPSF4, ZIK1, STAT2, LINC02210, LOC388692, RETN, ZNF347, CADM3, DBIL5P, MED4, LOC100289290, ZNF600, ALDH16A1, ZNF573, LCAT, FPGS, NPIPB4, FADS6, SUPT4H1, NPY4R, SP6, KCNC3,
WFDC8, THPO, FASN, RPS15, INTS8, ZNF821, RPL35A, EDC4, GLE1, DYNLT2, CSNK2B, DSCR10, RPL27, BTNL2, TMEM151B, PEX6, ZNF322, SLC13A2, ZNF543, ALOX15, PCDHB18P, PIAS3, CACNG5, CLEC16A, F2,
GPR52, SFRP5, BCAR1, PLA2G2C, MGC27345, CPSF1, SLC39A2, ODF2, UNC80, FSCN3, YJU2, PPP1R35, ZNF414, ZSCAN25, NIBAN3, TAS2R43, TRABD2B, BTN2A2, SAC3D1, EEF1A2, LOXL2, EHD1, RHBG, BACH2, LOC283683,
TRIT1, SNHG1, FAM30A, ZNF671, SP9, CCDC183, UBE2C, CD300LD-AS1, ELN, STH, PABPN1L, CIC, KRTAP19-7, LINC02145, CNNM4, DCAF16, CYP2A13, BUD13, OR1S1, VPS35L, ZNF154, OR2A12, RPS13, SLC29A2, SNHG12,
KRTAP4-3, KIAA0319L, TAS2R13, SLC22A1, SCRIB, VHL, AP5B1, GPR119, LOC100128361, NUP155, THAP7, AJM1, CD70, TEX10, ZNF706, MMP24, DGKD, INO80E, ZNF578, MST1P2, RAD54L2, CDC34, ZSCAN21, C2orf68, EPS8L2,
TPRA1, LINC01530, ADAM11, CLN3, GCDH, AKAP8L, MYO18A, SELENON, TMEM198B, ZNF618, SEL1L3, CPT1B, FCN3, ZNF814, SMTNL2, IFT140, TRIM7, LENG9, FANCA, LOC100132261, GOLT1A, PDE4C, SETD1A, DRD4, BMP1,
ZNF598, FBXL8, MRPS34, SBF1, MIOS, HAPLN3, ACP7, RNF152, KDM4B, OR2Z1, BEGAIN, COL6A1, LINC00472, GNG13, COL19A1, SRPK3, SFXN3, UCN3, MTHFD1L, SMIM22, SSH1, OR8B12, ZNF48, SLC22A7, AGER,
RNU12-2P, ST6GALNAC4, WSCD2, IGLL3P, HOMER3, KCNJ12, LIN9, ARID3B, ZNF83, RBFOX3, CDH18, GNB3, UNCX, ELK3, UBTD2, UNKL, RAD52, TRNAU1AP, PVR, SLC16A13, GALNT5, KRTAP20-2, HSPB2, GPR68, ZNF415,
ELOB, PRODH2, DND1P1, WTIP, CDH23, CES3, ZBTB10, LAT, TGIF2LY, ZFYVE26, THRSP, NXPH4, GDPD3, LOC199882, MFN1, NR2C2, ZNF816, AMIGO1, METTL16, RELA, SCAP, YJU2B, PCK2, LINC01089, ACTR5,
PPY2P, TEP1, LGALSL, FOXJ3, PRSS3, OTOP3, ARHGEF33, DDX19B, LINC00926, SPEN, ADRB3, GABRD, PRP4K, FLJ42627, ABTB1, TMUB2, GOLGA6C, NAV2, LOC100130093, UBTF, ZNF552, CLDN16, PNPLA7, SEMA4G, CSKMT,
ZP1, INSM1, FBL, MORN1, ZNF266, TIGD3, GCNT1, TMEM40, SLC1A5, RPP21, ZNF30, PLEKHG5, RPL10L, FAAP100, OR14A16, RPS9, TNFRSF6B, GADD45G, B4GALNT2, GABRR3, ARSJ, MPG, NUTM2E, SLAMF9, KRTAP12-3,
LOC100132644, ZBTB6, TRIM72, ZSWIM5, PPP2R5B, CDK16, LOC202181, DNAH10, RPUSD3, WFIKKN2, OR8G2P, PYCARD, MRI1, GATD1, COL5A1, SRRM4, MTMR14, CTSG, PPOX, EPHB3, RAB37, SNRPE, ASB10, KIR3DL3, CLPP,
GALK1, RAI2, SPTBN2, JMJD7, MAFA, ISG20L2, CDK11A, PCP2, FGF17, PTH2, HSF1, TMED4, LOC100133920, NRXN2, PHF19, ERVW-1, SSPOP, MUTYH, TIMP1, KLF1, MYT1, PRR14, FIGNL2, HINFP, RRAD,
LINC00921, MED18, PYDC1, GALNS, ATF6B, TMED9, WDR93, ABCG4, DUXA, NUAK2, SSH3, SH2B1, CLDN15, MPP3, CNOT3, RRP9, ACSBG2, PXN, PGC, TUBA3C, TRIM11, SURF2, LOC442572, ZGLP1, TMEM238,
NIPAL1, ANKRD6, FXYD2, MARCHF9, PRRT2, SYVN1, ALDH3B2, IRF2BPL, BRD9, ACAD9, WSCD1, OR6V1, KRT19, RPL23AP32, GGA2, PHKA2, LOC346329, MSTO1, TEX101, INTS4, CEP131, RLN3, CHAD, HEATR6, SLC25A53,
KLHL36, UMPS, REC8, MYCBPAP, ZP3, WDR25, TRIM28, GRID2, TOP6BL, WASH3P, SFSWAP, PAX6, H1-10, PRG3, NYAP1, KCND3, SMURF2, DKFZP434F142, TSPAN18, RBM38, UBN1, PCBP1-AS1, ZBTB35, SMG1P7, CCM2L,
INAFM1, SCAND2P, KMT2B, KRTAP10-12, NEK8, PCDHGA7, PRPF8, URI1, SLC35G4, RNF216, LOC284648, COPG2, COL7A1, DUOXA2, RAX, ZNF337, TSSC4, RPS6KL1, LCN9, RETREG3, SREBF2, TBC1D10B, TAPBP, JRK, SNORA70,
THAP1, MAD2L2, ANKRD40CL, LOC100133131, OR10K1, ACBD6, FATE1, NAIF1, SEC31B, IKBKB, ZNF17, SNX11, DMPK, AGO4, PGLS, ZNF580, ARAP3, OR6C2, EBF1, LOC283588, PPM1J, ZC3H10, SSTR2, COL4A2, SNAPC2,
RPS2, SPNS2, DPP9, MGARP, RPL13A, FDXR, SLC23A3, RNLS, FAM76B, LOC100287590, NKIRAS2, RPS6KA1, KLHL3, CTC1, LRP1, CLDN3, PAX7, HELLS, DHTKD1, PHYHIP, PRR21, MROH1, ZIC4, OTULIN, RARG,
TMEM184A, TCEANC, BRSK2, GOLGA8A, VASH1, ASF1B, CLEC4G, SLX4, FNDC5, RSAD1, CLEC11A, GALNT9, HOXA11, NEUROD2, LEFTY1, UBASH3B, ZNF34, KDM6B, MIER3, ZNF461, GNA11, TSPAN5, MYBL2, FITM1, ZNF529,
NOA1, COQ8A, CUL7, NRROS, SLC25A42, LINC00602, FBXW10, KRTAP21-2, RPL18AP3, C1QTNF2, FASTK, KRTAP5-4, NPPC, NHLRC4, RACK1, FUT2, CACNA1G, AFAP1L2, FAM13A-AS1, DXO, DUSP5, RGN, AMT, FBXO31, FKBP14,
LOC100130285, MEF2D, HES7, CTNNBIP1, ELP6, CHST12, RPS4Y1, MTBP, BRAT1, SLC35E4, C14orf132, DGKG, METTL17, DKKL1, PRSS38, MYO5C, ZFY, SMN2, RDH5, SOX15, TMEM259, ADAM19, RAB43, SP2, FAM25C,
TMIGD2, ST8SIA5, CCL15, LOC646670, NAA40, LOC648771, CLVS2, EXOSC6, LDLR, RASIP1, TSPAN17, CCDC28B, POLB, ALKBH7, LINC00205, LZTR1, H1-3, PIGZ, XKR8, CSNK1G2, HSF4, ZNF767P, CTAG1B, MCRIP2, KRTAP26-1,
EPHB1, CITED4, SLC35F4, ZNF876P, HDHD5, C11orf21, ECRG4, HDHD3, STAG3L2, TOE1, CYP4F2, RPS10, EZH2, MC3R, NAE1, AGBL3, PAGR1, EPOR, DIDO1, ZNF79, DBR1, MST1, CNTFR, AQP10, METTL27,
INCENP, TMEM132E, MYADML, CDC7, FCSK, MIS18A, CA9, C10orf95, ACTL7A, RPS18, KLF14, LINC00334, LRFN1, RGP1, DOT1L, HSCB, ELOVL3, DND1, FBRS, CA8, C1orf220, LINGO3, IFFO2, SIGMAR1, NFX1,
MYMK, ARHGAP9, MMP23A, LRRC37B, P2RX4, GCOM1, PRSS47P, LRRC37BP1, PTCRA, PCGF2, ARRDC1-AS1, NMBR, KCNK15, STGC3, INSR, RPL10P1, KCTD2, SSNA1, BAX, ZNF445, TIMP4, ABCC10, NPLOC4, CICP26, MCM2,
C12orf56, ALOX5, CAPN15, GJC1, MASP2, LRFN4, RDM1, NES, IL11RA, NOC2L, AIP, C1orf159, CELF5, NFATC2IP, NLRP6
